Organism: Mus musculus
Source: miEAA, miRWalk GO mature

microRNAs (5):
mmu-miR-425-5p, mmu-miR-466h-5p, mmu-let-7b-5p, mmu-miR-30e-5p, mmu-miR-155-5p

microRNA set: GO0045579 positive regulation of b cell differentiation
